Ethidium
Homo sapiens, DSigDB

Evidence: PubChem bioassay activity

Targets (11):
- THRB (thyroid hormone receptor beta): Potency 35.4813 uM; Potency 44.6684 uM
- TDP1 (tyrosyl-DNA phosphodiesterase 1): Potency 0.1585 uM; Potency 0.2818 uM
- POLK (DNA polymerase kappa): Potency 35.4813 uM
- EHMT2 (euchromatic histone lysine methyltransferase 2): Potency 12.5893 uM
- GAPDH (glyceraldehyde-3-phosphate dehydrogenase)
- FEN1 (flap structure-specific endonuclease 1): Potency 12.5893 uM
- POLI (DNA polymerase iota): Potency 10.0 uM
- RGS12 (regulator of G protein signaling 12)
- GNAI1 (G protein subunit alpha i1)
- MAPT (microtubule associated protein tau): Potency 3.9811 uM; Potency 11.2202 uM
- VDR (vitamin D receptor): Potency 6.3096 uM
